Organism: Candida tropicalis MYA-3404
Source: Gene Ontology annotations
Aspect: biological process
Evidence codes: IEA electronic annotation

Genes annotated directly (1):
- NRG1 (Nrg1p): acts upstream of or within, IEA

GO term: negative regulation of isoprenoid metabolic process
Any process that stops, prevents, or reduces the frequency, rate or extent of the chemical reactions and pathways involving isoprenoid.
Identifier: GO:0045827
Synonyms: down regulation of isoprenoid metabolic process; down-regulation of isoprenoid metabolic process; downregulation of isoprenoid metabolic process; negative regulation of isoprenoid metabolism
Parent terms: is a regulation of isoprenoid metabolic process; is a negative regulation of lipid metabolic process
Regulates: negatively regulates isoprenoid metabolic process
